Organism: Homo sapiens
Source: Gene Ontology annotations
Aspect: biological process
Evidence codes: IBA biological aspect of ancestor; IDA direct assay; IMP mutant phenotype

Genes annotated directly (3):
- AKT1 (AKT serine/threonine kinase 1): acts upstream of or within, IMP PMID:14749367
- FAS: involved in, IBA
- SIVA1 (SIVA1 apoptosis inducing factor): involved in, IDA PMID:16491128; IBA

GO term: activation-induced cell death of T cells
A T cell apoptotic process that occurs towards the end of the expansion phase following the initial activation of mature T cells by antigen and is triggered by T cell receptor stimulation and signals transmitted via various surface-expressed members of the TNF receptor family such as Fas ligand, Fas, and TNF and the p55 and p75 TNF receptors.
Identifier: GO:0006924
Synonyms: activation-induced cell death of T lymphocytes; activation-induced cell death of T-cells; activation-induced cell death of T-lymphocytes
Parent terms: is a T cell apoptotic process; part of T cell homeostasis
